Organism: Homo sapiens
Source: Harmonizome dataset GO Biological Process Annotations 2015
Set type: biological process

Genes (25):
ANO6, APOH, CD36, CPB2, DMTN, ENPP4, F12, F2, F2R, F3, F7, HPSE, HRG, NFE2L2, PDPN, PLEK, PLG, PTPRJ, SELP, SERPINE1, SERPINF2, THBD, THBS1, TLR4, USF1

Set: positive regulation of hemostasis
Any process that activates or increases the frequency, rate or extent of hemostasis. (Gene Ontology, GO_1900048)
Link: http://amigo.geneontology.org/amigo/term/GO:1900048
